Organism: Homo sapiens
Source: Harmonizome dataset HMDB Metabolites of Enzymes
Set type: metabolite
Association: protein-metabolite associations by manual literature curation
Measurement: association by literature curation

Genes (34):
APOA1, APOA4, APOA5, APOB, APOC3, APOE, CD36, CEL, CES1, CETP, CPT1A, CPT1B, CPT2, DGAT1, DGAT2, LIPA, LIPC, LIPE, LIPF, LIPG, LPL, MGLL, MOGAT1, MOGAT2, MOGAT3,
MTTP, P4HB, PLB1, PNLIP, PNLIPRP1, PNLIPRP2, PNPLA3, PNPLA4, SLC27A1

Set: TG(20:1(11Z)/16:0/20:3n6)
Link: http://www.hmdb.ca/metabolites/HMDB50345
